NKX2-1 (Homo sapiens): relations recorded in curated interaction databases

NKX2-1 interacts with ABL1 (IntAct) [PMID 17474147]; ALYREF (BioGRID) [PMID 28192407]; AMOTL2 (BioGRID) [PMID 28192407]; APTX (BioGRID) [PMID 28192407]; ATF1 (BioGRID) [PMID 28192407]; ATF2 (BioGRID) [PMID 28192407]; ATF7 (BioGRID) [PMID 28192407]; ATP5PO (BioGRID) [PMID 28192407]; BANF1 (BioGRID) [PMID 28192407]; CALR (BioGRID/HPRD) [PMID 9988700]; CAVIN1 (BioGRID) [PMID 9582279]; CBFB (BioGRID) [PMID 28192407]; CCDC59 (IntAct) [PMID 11152647]; CCT2 (BioGRID) [PMID 28192407]; CCT6A (BioGRID) [PMID 28192407]; CEBPB (BioGRID) [PMID 28192407]; CGAS (BioGRID) [PMID 28192407]; CHD2 (BioGRID) [PMID 28192407]; CHD4 (BioGRID) [PMID 28192407]; CHD7 (BioGRID) [PMID 28192407]; CREBBP (BioGRID/HPRD) [PMID 11076796, 11713256, 15449938]; CRK (IntAct) [PMID 17474147]; CSE1L (BioGRID) [PMID 28192407]; CTBP1 (BioGRID) [PMID 28192407]; DDB1 (BioGRID) [PMID 28192407].
NKX2-1 interacts with EMD (BioGRID) [PMID 28192407]; ESYT2 (BioGRID) [PMID 28192407]; ETV6 (BioGRID) [PMID 28192407]; FOSL1 (BioGRID) [PMID 28192407]; FOXA1 (IntAct/BioGRID) [PMID 17220277, 18003659, 28192407]; FOXA2 (BioGRID) [PMID 17220277]; FUS (BioGRID) [PMID 28192407]; FYN (IntAct) [PMID 17474147]; GAPDH (BioGRID) [PMID 28192407]; GATA6 (HPRD) [PMID 11733512]; GLUD1 (BioGRID) [PMID 28192407]; GRB2 (IntAct) [PMID 17474147]; H2AZ2 (BioGRID) [PMID 28192407]; H3-3A (BioGRID) [PMID 36089195]; H3-3B (BioGRID) [PMID 36089195]; H3C1 (BioGRID) [PMID 36089195]; H3C10 (BioGRID) [PMID 36089195]; H3C11 (BioGRID) [PMID 36089195]; H3C12 (BioGRID) [PMID 36089195]; H3C2 (BioGRID) [PMID 36089195]; H3C3 (BioGRID) [PMID 36089195]; H3C4 (BioGRID) [PMID 36089195]; H3C6 (BioGRID) [PMID 36089195]; H3C7 (BioGRID) [PMID 36089195]; H3C8 (BioGRID) [PMID 36089195].
NKX2-1 interacts with H4C1 (BioGRID) [PMID 28192407]; H4C11 (BioGRID) [PMID 28192407]; H4C12 (BioGRID) [PMID 28192407]; H4C13 (BioGRID) [PMID 28192407]; H4C14 (BioGRID) [PMID 28192407]; H4C15 (BioGRID) [PMID 28192407]; H4C16 (BioGRID) [PMID 28192407]; H4C2 (BioGRID) [PMID 28192407]; H4C3 (BioGRID) [PMID 28192407]; H4C4 (BioGRID) [PMID 28192407]; H4C5 (BioGRID) [PMID 28192407]; H4C6 (BioGRID) [PMID 28192407]; H4C8 (BioGRID) [PMID 28192407]; H4C9 (BioGRID) [PMID 28192407]; HDAC1 (BioGRID) [PMID 28192407]; HIPK2 (BioGRID/HPRD) [PMID 11438542]; HMGA1 (BioGRID) [PMID 28192407]; HNRNPUL1 (BioGRID) [PMID 28192407]; HOXB5 (BioGRID) [PMID 21677782]; IFI16 (BioGRID) [PMID 28192407]; ILF2 (BioGRID) [PMID 28192407]; IMPDH2 (BioGRID) [PMID 28192407]; IRF2BP1 (BioGRID) [PMID 28192407]; IRF2BP2 (BioGRID) [PMID 28192407]; IRF2BPL (BioGRID) [PMID 28192407].
NKX2-1 interacts with JDP2 (BioGRID) [PMID 28192407]; JUNB (BioGRID) [PMID 28192407]; KDM1A (BioGRID) [PMID 28192407]; KPNA4 (BioGRID) [PMID 28192407]; KPNB1 (BioGRID) [PMID 28192407]; KRT1 (BioGRID) [PMID 28192407]; KRT14 (BioGRID) [PMID 28192407]; KRT9 (BioGRID) [PMID 28192407]; LEMD2 (BioGRID) [PMID 28192407]; LIG3 (BioGRID) [PMID 28192407]; LIG4 (BioGRID) [PMID 28192407]; LMNA (BioGRID) [PMID 28192407]; LMNB1 (BioGRID) [PMID 28192407]; MACROH2A1 (BioGRID) [PMID 28192407]; MAFF (BioGRID) [PMID 28192407]; MAPK1 (HPRD) [PMID 10733581]; MCM2 (BioGRID) [PMID 28192407]; MCM7 (BioGRID) [PMID 28192407]; MDC1 (BioGRID) [PMID 28192407]; MECP2 (BioGRID) [PMID 28192407]; MTA2 (BioGRID) [PMID 28192407]; MVP (BioGRID) [PMID 28192407]; MYL12A (BioGRID) [PMID 28192407]; NCK1 (IntAct) [PMID 17474147]; NCOA1 (BioGRID/HPRD) [PMID 11076796, 11713256, 15449938].
NKX2-1 interacts with NCOA2 (BIND/BioGRID/HPRD) [PMID 10617585]; NCOA3 (BioGRID) [PMID 11076796, 15449938]; NDC1 (BioGRID) [PMID 28192407]; NFATC2 (BioGRID) [PMID 28192407]; NFIC (BioGRID) [PMID 28192407]; NONO (BioGRID) [PMID 28192407]; NPM1 (BioGRID) [PMID 10617585]; NUDT21 (BioGRID) [PMID 28192407]; NUP107 (BioGRID) [PMID 28192407]; NUP133 (BioGRID) [PMID 28192407]; NUP155 (BioGRID) [PMID 28192407]; NUP160 (BioGRID) [PMID 28192407]; NUP188 (BioGRID) [PMID 28192407]; NUP205 (BioGRID) [PMID 28192407]; NUP210 (BioGRID) [PMID 28192407]; NUP35 (BioGRID) [PMID 28192407]; NUP37 (BioGRID) [PMID 28192407]; NUP43 (BioGRID) [PMID 28192407]; NUP58 (BioGRID) [PMID 28192407]; NUP62 (BioGRID) [PMID 28192407]; NUP85 (BioGRID) [PMID 28192407]; NUP88 (BioGRID) [PMID 28192407]; NUP93 (BioGRID) [PMID 28192407]; NUP98 (BioGRID) [PMID 28192407]; NXF1 (BioGRID) [PMID 28192407].
NKX2-1 interacts with OVOL2 (BioGRID) [PMID 28192407]; PARP1 (BioGRID) [PMID 28192407]; PARP2 (BioGRID) [PMID 28192407]; PAX8 (BioGRID/HPRD) [PMID 12441357]; PCNA (BioGRID) [PMID 28192407]; PGAM5 (BioGRID) [PMID 28192407]; PGD (BioGRID) [PMID 28192407]; PHB1 (BioGRID) [PMID 28192407]; PML (BioGRID) [PMID 10617585]; PNKP (BioGRID) [PMID 28192407]; POLDIP3 (BioGRID) [PMID 28192407]; PRKDC (BioGRID) [PMID 28192407]; PSMC3 (BioGRID) [PMID 28192407]; PSME1 (BioGRID) [PMID 28192407]; PTBP1 (BioGRID) [PMID 28192407]; PUF60 (BioGRID) [PMID 28192407]; RAE1 (BioGRID) [PMID 28192407]; RAN (BioGRID) [PMID 28192407]; RANGAP1 (BioGRID) [PMID 28192407]; RARA (BIND/BioGRID/HPRD) [PMID 10617585]; RBBP4 (BioGRID) [PMID 28192407]; RBM14 (BioGRID) [PMID 28192407]; RBMX (BioGRID) [PMID 28192407]; RCC1 (BioGRID) [PMID 28192407]; RCOR1 (BioGRID) [PMID 28192407].
NKX2-1 interacts with RELA (BioGRID/HPRD) [PMID 12040027]; RFC1 (BioGRID) [PMID 28192407]; RFC2 (BioGRID) [PMID 28192407]; RFC3 (BioGRID) [PMID 28192407]; RFC4 (BioGRID) [PMID 28192407]; RFC5 (BioGRID) [PMID 28192407]; RPA1 (BioGRID) [PMID 28192407]; RPA2 (BioGRID) [PMID 28192407]; RPA3 (BioGRID) [PMID 28192407]; RTRAF (BioGRID) [PMID 28192407]; RUNX1 (BioGRID) [PMID 28192407]; RUVBL1 (BioGRID) [PMID 28192407]; RUVBL2 (BioGRID) [PMID 28192407]; SATB2 (BioGRID) [PMID 28192407]; SEC13 (BioGRID) [PMID 28192407]; SEH1L (BioGRID) [PMID 28192407]; SERBP1 (BioGRID) [PMID 28192407]; SFPQ (BioGRID) [PMID 28192407]; SLC25A3 (BioGRID) [PMID 28192407]; SMAD3 (IntAct) [PMID 18003659]; SMARCA5 (BioGRID) [PMID 28192407]; SRC (IntAct) [PMID 17474147]; SREBF2 (IntAct) [PMID 23625920]; SRSF10 (BioGRID) [PMID 28192407]; SSBP1 (BioGRID) [PMID 28192407].
NKX2-1 interacts with SSRP1 (BioGRID) [PMID 28192407]; TAF15 (BioGRID) [PMID 28192407]; TBL1XR1 (BioGRID) [PMID 28192407]; TCF20 (BioGRID) [PMID 28192407]; TCF7L2 (BioGRID) [PMID 28192407]; TDG (HPRD) [PMID 11438542]; TEAD1 (BioGRID) [PMID 28192407]; TFAM (BioGRID) [PMID 28192407]; TFCP2 (BioGRID) [PMID 28192407]; THRAP3 (BioGRID) [PMID 28192407]; TMEM209 (BioGRID) [PMID 28192407]; TMEM214 (BioGRID) [PMID 28192407]; TMEM245 (IntAct) [PMID 23625920]; TMPO (BioGRID) [PMID 28192407]; TOP1 (BioGRID) [PMID 28192407]; TOP2A (BioGRID) [PMID 28192407]; TRA2B (BioGRID) [PMID 28192407]; TRIM28 (BioGRID) [PMID 28192407]; UBE2I (BioGRID) [PMID 28192407]; VCP (BioGRID) [PMID 28192407]; VRK3 (BioGRID) [PMID 28192407]; WRN (BioGRID) [PMID 28192407]; WWTR1 (HPRD) [PMID 14970209]; XRCC1 (BioGRID) [PMID 28192407]; XRCC4 (BioGRID) [PMID 28192407].
NKX2-1 interacts with XRCC5 (BioGRID) [PMID 28192407]; XRCC6 (BioGRID) [PMID 28192407]; ZFHX3 (BioGRID) [PMID 28192407]; ZNF384 (BioGRID) [PMID 28192407].
NKX2-1 is in a complex with SMAD3 (IntAct) [PMID 14681455, 25060702].